Organism: Mus musculus
Source: miEAA, NPInter mature

microRNAs (8):
mmu-miR-384-3p, mmu-miR-710, mmu-miR-335-3p, mmu-miR-7a-1-3p, mmu-miR-30b-3p, mmu-miR-298-5p, mmu-miR-539-3p, mmu-miR-544-3p

microRNA set: Ttc19
